# ZNF784 (zinc finger protein 784)

Organism: Homo sapiens
Source: ChEA3 tissue library, osteoblast
Content: genes co-expressed with the factor in samples of this tissue

Co-expressed genes (300):
RAB34, BCAT2, DNAJC17, TBCC, ARID5A, NXT1, ZNF414, ENDOG, UBE2J2, NCBP2AS2, WDR18, TOR2A, TSEN54, NUDT16L1, ATRIP, ZNF628, ZNHIT2, CCDC12, HSPBP1, ESS2, CR1L, TMEM203, ABT1, DHPS, SIGIRR,
MCAT, PUSL1, SGF29, TIMM17B, GRK6, RP11-599B13.6, SLC25A19, GNB1L, GCDH, SDHAF1, YJU2, PMF1, SPATC1L, PEX14, MED16, XAB2, COMTD1, NSUN5, EMC8, AFG2B, NAT14, SLC39A3, CCDC28B, MPND, ZDHHC12,
YDJC, GTF2H4, PEX39, CCDC71, SELENOM, TARBP2, PEX16, BCL2L12, THAP7, NELFA, SMPD2, VPS72, FLAD1, CLP1, TREX1, ORAI1, AIP, PPP1R35, GPR3, MRPL4, MRPL9, RGS19, RBM42, C1QTNF2, MAD2L1BP,
PSME2P2, LIPE, ILKAP, ECSIT, TMEM223, GPSM3, ZNF787, STX5, CAMK2N2, STX10, RALY, VPS25, KTI12, DLK2, C1orf159, KLHDC3, UQCRFS1P1, RAMP2, MAD2L2, GTPBP6, FAHD2A, EIF3G, TACO1, OGG1, RPUSD2,
BATF3, MRPS26, TAF6L, CBX8, AP000568.2, MBD3, UBE2SP2, PIGC, BTBD6, EIF2B5, AC004453.8, PMF1-BGLAP, RIBC2, ZNF511, NUBP2, OTUB1, GALK1, ENKD1, CLPP, FKBP1B, RFXANK, IFNB1, DHX30, ACD, PMS2P1,
NUDT8, RPS7P10, PEMT, PRTFDC1, CYC1, RPS2P32, TUFM, PTGES2, HHEX, UQCC4, HSD17B10, BOLA1, ZMYND19, MRPS34, PHB2, NTHL1, RPS5, CLTB, PSD, SSNA1, SELENOO, SDF2L1, CD320, PRPF31, EXOSC4,
ITFG2, GSTP1, MTG1, PYM1, RNF126, MTLN, EMG1, NPM3, ALKBH7, PDF, KHK, MCRS1, TIMM13, MRPS7, COMMD1, ZFPM1, RPS9, MRPL38, ETNK2, MGMT, RPS6KB2, SHLD1, OVCA2, MRPS12, H1-10,
NCAPH2, RP4-765C7.2, TSFM, PRMT1, TOE1, ABC13-47656900H15.1, ERVMER34-1, RPL18, AGPAT2, LENG1, ISCA2, SERHL2, NT5M, FBXL15, ADCK5, NT5C, PRADC1, MRPL12, PAGR1, SDHAF2, TRMT1, MRPS2, RPUSD1, PXMP2, PPP5C,
BLOC1S4, CTU2, RRP9, ERVK3-1, KISS1, JAGN1, SPOUT1, MRPL2, FKBPL, TRABD, TMEM53, RAB38, UBBP4, UCK1, NDUFS7, TBCB, CAVIN3, PPP4C, DNTTIP1, RPS15, ALYREF, RITA1, CCDC85B, DOHH, PQBP1,
NDUFV1, MRPL41, ELP5, LCE1F, RHEBL1, RNASEH2C, DDX49, S100A3, GEMIN7, HYAL2, TMEM186, GFER, GPX1P1, ST14, PSMA7, MRM1, NTMT1, CLMB, LRRC47, GNB2, ECI1, RPP25L, WFDC2, EEF1D, GPKOW,
EXOSC5, TMEM218, LSM10, MT1F, AQP5, ERI3, SCO2, CCDC61, GPS1, LGALS1, TMEM9, DHRS4, BNIP1, ETV2, NDUFS3, LRWD1, AUP1, IGFLR1, ZBTB42, RAC3, ANO7L1, ZNF593, MVB12A, ST3GAL3, RPL18A,
HMBS, ZNF581, RPP21, DDX39A, TMEM18, MRPL58, ZNF524, MYG1, RPL14P1, RPIA, SAP30BP, GLS2, PIN1, MRPL55, ASPSCR1, ACOT8, PPP2R3B, KCNG2, CDC34, BCS1L, SCGB3A1, RPS16, MRPS18A, POLE4, FGFBP3
